High altitude cerebral edema
Homo sapiens, DisGeNET, all sources

UMLS: C0472390
Class: Disease or Syndrome

Score below 0.1, mostly text-mined (10):
AQP4 AKT1 ACE GABPA HIF1A NFE2L2 PIK3CA PIK3CB PIK3CD PIK3CG
